# mir-6089

Organism: Homo sapiens
Source: miEAA, miRBase Family precursor

microRNAs (2):
hsa-mir-6089-1 hsa-mir-6089-2
